KMT2E-AS1
Homo sapiens, Enrichr library lncHUB lncRNA Co-Expression

Set type: genes whose expression correlates most with the named gene across public RNA-seq samples
Resource: https://amp.pharm.mssm.edu/lnchub/

Genes (100):
ALKBH7, ANKS3, ARIH2OS, ARL16, ARL6IP4, ATP5F1D, BLOC1S1, BRICD5, C19orf73, CCDC12, CCDC142, CCS, CDPF1, CHCHD5, CIAO3, CLDND2, CNBD2, COMMD4, DPM3, ECI1, EDF1, ELOB, EMC9, EME2, ENDOG,
FAM174C, FASTK, FMC1, GADD45GIP1, HEXD, HINT2, LAMTOR4, LBHD1, LENG1, LENG9, LSMEM2, MBLAC1, METTL26, MICOS13, MRPL23, MRPL27, MRPL28, MRPL41, MRPL53, MRPL54, MYL5, NAA38, NDUFA11, NDUFA13, NDUFA2,
NDUFA3, NDUFAF8, NDUFB1, NDUFB10, NDUFB7, NEIL1, NME3, NPRL2, NSMCE1, NT5C, OGFOD2, OXLD1, PAM16, PAXX, PET100, PEX39, PMFBP1, POLR2J, POP5, PPCDC, PPP1R35, PRKRIP1, PTCD1, QTRT1, RAD9A,
REX1BD, ROMO1, RPP25L, RPS19BP1, SCAND1, SDHAF1, SELENOO, SPSB3, SURF2, TAFAZZIN, TEN1-CDK3, TMEM256, TMEM42, TREX1, TRPT1, TZMP1, UFSP1, UQCC3, UQCC5, WASHC1, ZBTB48, ZFAND2B, ZNF524, ZNF688, ZNHIT1
